# BARHL2

Organism: Homo sapiens
Source: miEAA, miRTarBase mature

microRNAs (19):
hsa-miR-5001-3p hsa-miR-519e-3p hsa-miR-515-3p hsa-miR-7111-3p hsa-miR-483-3p hsa-miR-4723-3p hsa-miR-6780a-3p hsa-miR-4490 hsa-miR-550b-3p hsa-miR-141-5p hsa-miR-455-3p hsa-miR-3183 hsa-miR-5581-5p hsa-miR-6516-5p hsa-miR-6881-3p hsa-miR-4297 hsa-miR-6499-3p hsa-miR-33b-3p hsa-miR-6769b-3p
